Organism: Drosophila melanogaster
Source: FlyEnrichr library GO Biological Process GeneRIF Predicted zscore
Set type: genes predicted for the term from their co-expression with genes already linked to it

Genes (100):
18w, AGO1, ara, bowl, Cad96Ca, Cad99C, CBP, ci, Cip4, Cirl, ck, CtBP, Dad, dally, DCP2, Delta, Dlish, Dll, dlp, Dredd, drl, ds, ec, EcR, ed,
Egfr, emc, en, Eph, Ephrin, esn, ewg, exd, Fas3, fj, fng, fra, ft, fw, fz, fz2, Gli, grn, gukh, hbs, heph, hh, hid, ihog, Inx2,
Inx3, jing, kkv, klar, knk, kug, l(2)gl, Lrt, magu, mav, mew, mirr, mth, N, nkd, noc, Nrg, Nrx-IV, numb, ogre, Pcf11, pk, PlexA, PlexB, Psi,
Ptp10D, robo2, rols, salm, sano, sas, sd, Sema2b, Ser, shf, shg, sinu, Sxl, tara, TBPH, tkv, Toll-7, Tollo, trn, uif, vari, vg, wg, wnd, Wnt5

Gene set: response to wounding (GO:0009611)
